(R)-limonene 6-monooxygenase activity
Homo sapiens, Gene Ontology annotations

Catalysis of the reaction: (4R)-limonene + O2 + reduced [NADPH--hemoprotein reductase] = (1R,5S)-carveol + H+ + H2O + oxidized [NADPH--hemoprotein reductase].

Identifier: GO:0052741
Synonyms: (R)-limonene,NADPH:oxygen oxidoreductase (6-hydroxylating) activity
Parent terms: is a oxidoreductase activity, acting on paired donors, with incorporation or reduction of molecular oxygen, reduced flavin or flavoprotein as one donor, and incorporation of one atom of oxygen; is a limonene monooxygenase activity
Aspect: molecular function
Evidence codes: EXP inferred from experiment; IEA electronic annotation

Genes annotated directly (2):
- CYP2C19 (cytochrome P450 family 2 subfamily C member 19): enables, EXP PMID:11950794; IEA
- CYP2C9 (cytochrome P450 family 2 subfamily C member 9): enables, EXP PMID:11950794; IEA
